# GOBP_NEPHRON_EPITHELIUM_DEVELOPMENT

Organism: Homo sapiens
Source: MSigDB 2026.2.Hs, GO biological process

nephron epithelium development

Members (89):
- ACAT1 (acetyl-CoA acetyltransferase 1)
- AGT (angiotensinogen)
- AGTR2 (angiotensin II receptor type 2)
- AQP1 (aquaporin 1 (Colton blood group))
- AQP11 (aquaporin 11)
- BASP1 (brain abundant membrane attached signal protein 1)
- BMP2 (bone morphogenetic protein 2)
- BMP4 (bone morphogenetic protein 4)
- CALB1 (calbindin 1)
- CD24 (CD24 molecule)
- CD34 (CD34 molecule)
- CITED1 (Cbp/p300 interacting transactivator with ED-rich tail 1)
- CTNNB1 (catenin beta 1)
- DLL1 (delta like canonical Notch ligand 1)
- EDN1 (endothelin 1)
- EDNRA (endothelin receptor type A)
- FGF1 (fibroblast growth factor 1)
- FGF2 (fibroblast growth factor 2)
- FOXC1 (forkhead box C1)
- FOXD1 (forkhead box D1)
- FOXJ1 (forkhead box J1)
- GATA3 (GATA binding protein 3)
- GDNF (glial cell derived neurotrophic factor)
- GPC3 (glypican 3)
- GREM1 (gremlin 1, DAN family BMP antagonist)
- HES1 (hes family bHLH transcription factor 1)
- HES5 (hes family bHLH transcription factor 5)
- HEYL (hes related family bHLH transcription factor with YRPW motif like)
- HNF1B (HNF1 homeobox B)
- HOXA11 (homeobox A11)
- HOXB7 (homeobox B7)
- HOXD11 (homeobox D11)
- HS3ST3A1 (heparan sulfate-glucosamine 3-sulfotransferase 3A1)
- HS3ST3B1 (heparan sulfate-glucosamine 3-sulfotransferase 3B1)
- IQGAP1 (IQ motif containing GTPase activating protein 1)
- IRX1 (iroquois homeobox 1)
- IRX2 (iroquois homeobox 2)
- IRX3 (iroquois homeobox 3)
- JAG1 (jagged canonical Notch ligand 1)
- KIF26B (kinesin family member 26B)
- KLF15 (KLF transcription factor 15)
- KLHL3 (kelch like family member 3)
- LGR4 (leucine rich repeat containing G protein-coupled receptor 4)
- LHX1 (LIM homeobox 1)
- LIF (LIF interleukin 6 family cytokine)
- MAGED1 (MAGE family member D1)
- MAGI2 (membrane associated guanylate kinase, WW and PDZ domain containing 2)
- MEF2C (myocyte enhancer factor 2C)
- MTSS1 (MTSS I-BAR domain containing 1)
- MYC (MYC proto-oncogene, bHLH transcription factor)
- MYO1E (myosin IE)
- NOG (noggin)
- NOTCH1 (notch receptor 1)
- NOTCH2 (notch receptor 2)
- NPHS1 (NPHS1 adhesion molecule, nephrin)
- NPHS2 (NPHS2 stomatin family member, podocin)
- NPNT (nephronectin)
- OSR1 (odd-skipped related transcription factor 1)
- PAX2 (paired box 2)
- PAX8 (paired box 8)
- PECAM1 (platelet and endothelial cell adhesion molecule 1)
- PKD1 (polycystin 1, transient receptor potential channel interacting)
- PKD2 (polycystin 2, transient receptor potential cation channel)
- PODXL (podocalyxin like)
- POU3F3 (POU class 3 homeobox 3)
- PROM1 (prominin 1)
- PTPRO (protein tyrosine phosphatase receptor type O)
- SALL1 (spalt like transcription factor 1)
- SHH (sonic hedgehog signaling molecule)
- SIX1 (SIX homeobox 1)
- SIX2 (SIX homeobox 2)
- SIX4 (SIX homeobox 4)
- SLC22A1 (solute carrier family 22 member 1)
- SLC22A6 (solute carrier family 22 member 6)
- SMO (smoothened, frizzled class receptor)
- SOX8 (SRY-box transcription factor 8)
- SOX9 (SRY-box transcription factor 9)
- STAT1 (signal transducer and activator of transcription 1)
- TACSTD2 (tumor associated calcium signal transducer 2)
- TCF21 (transcription factor 21)
- TFAP2B (transcription factor AP-2 beta)
- TGFB1 (transforming growth factor beta 1)
- TMEM59L (transmembrane protein 59 like)
- UMOD (uromodulin)
- VEGFA (vascular endothelial growth factor A)
- WNK4 (WNK lysine deficient protein kinase 4)
- WNT11 (Wnt family member 11)
- WNT7B (Wnt family member 7B)
- WT1 (WT1 transcription factor)

Exact source: GO:0072009
